# ratelimiting

Organism: Homo sapiens
Source: Harmonizome dataset GeneRIF Biological Term Annotations
Set type: biological term
Association: gene-biological term associations from literature-supported statements describing functions of genes
Measurement: association by literature curation

Genes (103):
TARDBP, STAR, CYP7A1, MPG, MIR181A2, EPO, POLK, INS, PTGES, CLDN1, ITGB4, NRG1, FAR1, PORCN, SUV39H1, ABCC1, PTN, COX6C, POLH, S1PR1, UBE2C, DRD4, KDM4B, PRL, COX6A1,
CCR5, GLTP, ALAS1, CDK5, PFKP, MYC, PCK1, HSD3B1, B3GAT1, TTN, ABCA1, ROCK1, FAF2, TH, PARP1, CYP11A1, SLCO1B1, VCP, HMGCS1, UBR5, MTOR, LIPC, DPP9, LIG1, MET,
IL1RN, SNCA, MAD2L1, LTC4S, PPIA, ALK, KIF11, PNPLA2, SLC2A1, HDC, NOX4, RAB5A, CRP, XYLT1, HGF, NUP98, LTB4R, TRIP12, COX6B1, DBI, NFE2L2, IDO2, ATG5, ZAP70, HTR3A,
HMGCR, TPR, SCARB1, PNMT, IDO1, GNL3, CFTR, CYP19A1, VKORC1, COX4I1, RHOA, HMOX1, RHOB, FGFBP1, ALCAM, PIGV, POLR2A, COX7A1, ARHGDIA, ACTB, NFATC2, TP53, GTF2H4, ABCG2, MBTPS1,
TERT, MMP13, ADAMTS10
